Organism: Homo sapiens
Source: Enrichr library PFOCR Pathways 2023
Set type: genes read from a pathway figure of a published paper
Resource: https://pfocr.wikipathways.org/

Genes (63):
AGO1, AGO2, AKT1, AKT2, AKT3, ATM, EIF2B3, EIF3C, EIF3D, EIF3H, EIF3K, EIF3L, EIF3M, EIF4A2, EIF4A3, FAU, GRB2, MRAS, NOX4, PIK3C2B, PIK3C3, PIK3R2, PTBP1, RALA, RALB,
RAP1A, RASD2, RPL12, RPL13, RPL13-PS6, RPL14, RPL21, RPL27, RPL28, RPL3, RPL36A, RPL37, RPL38, RPL39, RPL4, RPL41, RPL6, RPL6L, RPL7, RPL7A, RPL7L1, RPL8, RPL9, RPS12, RPS13,
RPS2, RPS21, RPS23, RPS24, RPS26, RPS3, RPS5, RPS6, RPS7, RPS8, RPS9, SPI1, TAT

Gene set: PMC7232389 F6
Study: PMC7232389
